Organism: Sus scrofa
Source: Gene Ontology annotations
Aspect: molecular function
Evidence codes: IEA electronic annotation; ISS sequence or structural similarity

Genes annotated directly (3):
- SLC22A2 (solute carrier family 22 member 2): enables, IEA; ISS
- SLC22A1 (solute carrier family 22 member 1): enables, IEA; ISS
- SLC22A4 (solute carrier family 22 member 4): enables, IEA

Further genes annotated to more specific terms (1):
SLC18A3

GO term: acetylcholine transmembrane transporter activity
Enables the transfer of acetylcholine from one side of a membrane to the other. Acetylcholine is an acetic acid ester of the organic base choline and functions as a neurotransmitter, released at the synapses of parasympathetic nerves and at neuromuscular junctions.
Identifier: GO:0005277
Parent terms: is a neurotransmitter transmembrane transporter activity; is a acetate ester transmembrane transporter activity
Child terms with annotated genes: acetylcholine:proton antiporter activity (1)
